Organism: Homo sapiens
Source: Harmonizome dataset HMDB Metabolites of Enzymes
Set type: metabolite
Association: protein-metabolite associations by manual literature curation
Measurement: association by literature curation

Genes (34):
- APOB (apolipoprotein B)
- MGLL (monoglyceride lipase)
- MTTP (microsomal triglyceride transfer protein)
- LIPA (lipase A, lysosomal acid type)
- PLB1 (phospholipase B1)
- APOC3 (apolipoprotein C3)
- PNPLA3 (patatin like domain 3, 1-acylglycerol-3-phosphate O-acyltransferase)
- CETP (cholesteryl ester transfer protein)
- PNLIP (pancreatic lipase)
- LIPG (lipase G, endothelial type)
- CPT1B (carnitine palmitoyltransferase 1B)
- DGAT1 (diacylglycerol O-acyltransferase 1)
- PNPLA4 (patatin like domain 4, phospholipase and triacylglycerol lipase)
- CPT1A (carnitine palmitoyltransferase 1A)
- LIPC (lipase C, hepatic type)
- CES1 (carboxylesterase 1)
- CEL (carboxyl ester lipase)
- PNLIPRP1 (pancreatic lipase related protein 1)
- LIPF (lipase F, gastric type)
- APOE (apolipoprotein E)
- APOA1 (apolipoprotein A1)
- LIPE (lipase E, hormone sensitive type)
- CD36 (CD36 molecule (CD36 blood group))
- DGAT2 (diacylglycerol O-acyltransferase 2)
- MOGAT2 (monoacylglycerol O-acyltransferase 2)
- CPT2 (carnitine palmitoyltransferase 2)
- APOA5 (apolipoprotein A5)
- LPL (lipoprotein lipase)
- P4HB (prolyl 4-hydroxylase subunit beta)
- MOGAT1 (monoacylglycerol O-acyltransferase 1)
- MOGAT3 (monoacylglycerol O-acyltransferase 3)
- APOA4 (apolipoprotein A4)
- PNLIPRP2 (pancreatic lipase related protein 2 (gene/pseudogene))
- SLC27A1 (solute carrier family 27 member 1)

Gene list: TG(16:0/16:1(9Z)/20:2n6)
Link: http://www.hmdb.ca/metabolites/HMDB44068
